GO term: cytoplasmic dynein complex
Species: Arabidopsis thaliana
Database: Gene Ontology annotations
Description: Any dynein complex with a homodimeric dynein heavy chain core that catalyzes movement along a microtubule. Cytoplasmic dynein complexes participate in many cytoplasmic transport activities in eukaryotes, such as mRNA localization, intermediate filament transport, nuclear envelope breakdown, apoptosis, transport of centrosomal proteins, mitotic spindle assembly, virus transport, kinetochore functions, and movement of signaling and spindle checkpoint proteins. Some complexes participate in intraflagellar transport. Subunits associated with the dynein heavy chain mediate association between dynein heavy chain and cargoes, and may include light chains and light intermediate chains.
Identifier: GO:0005868
Parent terms: is a dynein complex
Aspect: cellular component
Evidence codes: IBA biological aspect of ancestor

Genes annotated directly (3):
- AT1G23220 (Dynein light chain type 1 family protein): part of, IBA
- AT1G52245 (dynein light chain LC6, flagellar outer arm-like protein): part of, IBA
- AT3G16120 (Dynein light chain type 1 family protein): part of, IBA
